regulation of actomyosin contractile ring contraction
Drosophila melanogaster, Gene Ontology annotations

Any process that modulates the frequency, rate or extent of contraction of the actomyosin ring involved in cytokinesis that takes place as part of a cell cycle.

Identifier: GO:0031991
Synonyms: regulation of actomyosin contractile ring constriction; regulation of contractile ring contraction involved in cell cycle cytokinesis
Parent terms: is a cytokinetic process; is a regulation of cytokinetic process
Regulates: regulates actomyosin contractile ring contraction
Aspect: biological process
Evidence codes: IMP mutant phenotype

Genes annotated directly (3):
- RhoGEF2 (Rho guanine nucleotide exchange factor 2): involved in, IMP (happens during cellularization) PMID:33835025
- Graf (GTPase regulator associated with FAK): involved in, IMP (happens during cellularization) PMID:33835025
- flw (flapwing): involved in, IMP PMID:23936219
